Gene set: negative regulation of cellular process (GO:0048523)
Species: Caenorhabditis elegans
Database: WormEnrichr library Coexpression Predicted GO Biological Process 2018
Set type: genes predicted for the term from their co-expression with genes already linked to it

Genes (140):
pole-1 pcf-11 lem-2 itsn-1 atg-9 rict-1 npp-14 sqv-5 sel-5 sur-2 sinh-1 clk-2 cam-1 srgp-1 tol-1 egl-27 daf-2 vab-1 unc-40 gei-17 tlk-1 vps-15 xpo-1 phkb-1 scc-1
csk-1 isw-1 efa-6 let-711 lat-1 apc-17 eel-1 efl-2 sep-1 dagl-2 kin-4 rin-1 cpt-1 nos-1 ssl-1 snf-6 mtm-3 unc-34 lex-1 pqe-1 sel-8 nhl-2 dog-1 npp-3 dhhc-8
cmtr-1 set-16 let-765 dna-2 lin-13 fzr-1 ten-1 par-3 glp-1 lem-4 arid-1 hmp-2 wnk-1 sin-3 nmy-2 scc-3 gla-3 apr-1 src-1 tra-2 tam-1 gex-3 zyg-9 mdt-17 sax-7
scc-2 rrf-3 cnt-2 smk-1 tbc-20 par-4 pup-2 cbp-1 F30F8.10 zfp-1 npp-10 let-526 sam-10 spr-5 mcd-1 icp-1 him-1 top-2 vps-50 ubr-5 hrde-1 mep-1 unc-71 fcho-1 sup-17
rcor-1 sax-2 C01F1.6 emb-5 trr-1 npp-6 ced-9 wve-1 ama-1 cpg-1 taf-6.2 hcp-1 dpy-28 nurf-1 ptp-3 jmjd-2 gld-4 npp-7 mrck-1 wee-1.3 unc-26 smc-4 mel-11 ani-1 bet-1
efn-4 hecd-1 M04F3.5 hpo-11 lin-36 atm-1 phf-10 ced-5 cyh-1 mel-28 tbc-9 F26F2.7 snrp-200 prp-8 rga-4
